Set: protein autophosphorylation (GO:0046777)
Species: Caenorhabditis elegans
Database: WormEnrichr library GO Biological Process AutoRIF
Set type: genes linked to the term through PubMed papers that mention both

Genes (18):
cdk-1, daf-1, egg-4, egg-5, igdb-2, kin-15, kin-16, let-23, lit-1, mbk-2, mom-4, oxi-1, phg-1, sli-1, unc-2, unc-22, unc-43, wrm-1
